# Epsilon cells, Pancreas

Organism: Homo sapiens
Source: ScType database
Tissue: Pancreas

Expressed markers (31):
ADAMTS6, AFF3, ANXA13, ARX, ASGR1, BHMT, BMP4, CD109, COL12A1, COL22A1, CORIN, COX6A2, ELOVL2, EYA4, FAM124A, GHRL, HMGCS2, HRH2, ITGA4, MYO1A, NPY1R, OLFML3, OPRK1, PCSK6, PHGR1,
PTGER4, SLC6A16, SLC7A9, THSD4, TM4SF5, XYLB
